# cellular response to cobalt ion

Organism: Homo sapiens
Source: Gene Ontology annotations
Aspect: biological process
Evidence codes: IDA direct assay; IEA electronic annotation; IMP mutant phenotype

Any process that results in a change in state or activity of a cell (in terms of movement, secretion, enzyme production, gene expression, etc.) as a result of a cobalt ion stimulus.

Genes annotated directly (3):
- BNIP3 (BCL2 interacting protein 3): involved in, IMP PMID:20436456
- TIGAR (TP53 induced glycolysis regulatory phosphatase): involved in, IDA PMID:25928429
- SERPINF1 (serpin family F member 1): involved in, IEA

Identifier: GO:0071279
Parent terms: is a response to cobalt ion; is a cellular response to metal ion
